GO term: cholesterol binding
Species: Canis lupus familiaris
Database: Gene Ontology annotations
Description: Binding to cholesterol (cholest-5-en-3-beta-ol); the principal sterol of vertebrates and the precursor of many steroids, including bile acids and steroid hormones.
Identifier: GO:0015485
Parent terms: is a sterol binding; is a alcohol binding
Aspect: molecular function
Evidence codes: IBA biological aspect of ancestor; IEA electronic annotation

Genes annotated directly (3):
- STAR (steroidogenic acute regulatory protein): enables, IEA; IBA
- STARD3 (StAR related lipid transfer domain containing 3): enables, IEA; IBA
- STARD4 (StAR related lipid transfer domain containing 4): enables, IEA; IBA

Genes annotated directly: enables, IEA (21):
APOA1, APOA2, ERLIN2, FABP1, GRAMD1B, LOC487015, MINAR2, OSBPL2, OSBPL7, OSBPL8, PROM1, PROM2, SCARB2, SCP2, SIDT1, SLC38A9, SMO, SOAT1, SULT2B1, TSPO, TSPO2

Genes annotated directly: enables, IBA; IEA (18):
A0A8I3PDV0, APOD, ERLIN1, GRAMD1A, GRAMD1C, LOC119876012, NPC1, NPC1L1, NPC2, OSBP2, OSBPL10, OSBPL1A, OSBPL3, OSBPL5, OSBPL6, SOAT2, STARD3NL, STARD5
